# Increased Bone Resorption MP:0004992

Organism: Mus musculus
Source: Enrichr library MGI Mammalian Phenotype Level 4 2024
Set type: genes associated with a phenotype
Resource: http://www.informatics.jax.org/

Genes (31):
Alpl, Cldn18, Inpp4b, Notch2, Ibsp, Col1a1, Tob2, Pls3, Scube3, Ppard, Stat1, Gnptab, Cebpb, Ciita, Sfrp4, Wwox, Bbln, Fosl2, Cnot3, Iapp, Slc24a3, Gsk3b, Il1r1, Tmem178, Lif,
Bmal1, Cyp19a1, Spon1, Nlrp3, Usp1, Ncoa1
